Relations of Homo sapiens RBM26 in curated interaction databases, through Pathway Commons

RBM26 interacts with AATF (BioGRID) [PMID 31363146]; ADARB1 (BioGRID) [PMID 32433965]; ANAPC15 (BioGRID) [PMID 33961781]; ANKRD26 (IntAct/BioGRID) [PMID 30021884]; ANLN (BioGRID) [PMID 33961781]; AR (IntAct/BioGRID) [PMID 33640491]; ARIH1 (BioGRID) [PMID 27565346]; ATG16L1 (BioGRID) [PMID 30196744]; ATXN1 (IntAct/BioGRID) [PMID 23275563]; BAIAP2 (IntAct/BioGRID) [PMID 26496610]; BAP1 (BioGRID) [PMID 35446349]; BHLHA15 (BioGRID) [PMID 33961781]; BIRC3 (BioGRID) [PMID 30948266]; BRD4 (BioGRID) [PMID 32416067, 35987950]; BTBD8 (IntAct/BioGRID) [PMID 26496610]; C9orf78 (BioGRID) [PMID 35241646]; CALM1 (BioGRID) [PMID 35271311]; CALM2 (BioGRID) [PMID 35271311]; CALM3 (BioGRID) [PMID 35271311]; CCDC88A (IntAct/BioGRID) [PMID 26496610]; CDC14A (BioGRID) [PMID 28675297]; CDKN2A (IntAct/BioGRID) [PMID 27229929]; CEP170P1 (IntAct/BioGRID) [PMID 26496610]; CERK (IntAct/BioGRID) [PMID 26496610]; CFAP141 (BioGRID) [PMID 33961781].
RBM26 interacts with CHCHD10 (IntAct/BioGRID) [PMID 28514442, 33961781]; CHCHD2 (BioGRID) [PMID 33961781]; CLEC3A (IntAct/BioGRID) [PMID 28514442]; CPSF6 (BioGRID) [PMID 35271311]; CRCP (BioGRID) [PMID 22939629]; CTBP2 (IntAct/BioGRID) [PMID 26496610]; CTNNA1 (BioGRID) [PMID 34133714]; DDOST (BioGRID) [PMID 35271311]; DDRGK1 (BioGRID) [PMID 32807901]; DDX23 (BioGRID) [PMID 34079125]; DDX54 (BioGRID) [PMID 33961781]; DHX8 (BioGRID) [PMID 34079125]; DISC1 (IntAct) [PMID 31413325]; DNAJC11 (IntAct/BioGRID) [PMID 26496610]; EFTUD2 (BioGRID) [PMID 28515276]; EIF4A3 (BioGRID) [PMID 29395067]; ELAVL1 (BioGRID) [PMID 29395067]; EP300 (BioGRID) [PMID 33742100]; ESR1 (IntAct/BioGRID) [PMID 31527615]; ESR2 (BioGRID) [PMID 29509190]; FOXK2 (IntAct/BioGRID) [PMID 25609649]; FXR1 (IntAct/BioGRID) [PMID 21653829]; FZD1 (IntAct/BioGRID) [PMID 26496610]; FZR1 (BioGRID) [PMID 33306668]; G3BP1 (BioGRID) [PMID 26777405].
RBM26 interacts with GBF1 (BioGRID) [PMID 26344197]; GNL2 (BioGRID) [PMID 33961781]; GTF3C2 (IntAct/BioGRID) [PMID 28514442]; H2AC4 (BioGRID) [PMID 27248496]; H2AC8 (BioGRID) [PMID 27248496]; HINFP (BioGRID) [PMID 17577209]; HNRNPA1 (BioGRID) [PMID 22446626]; IKBKG (IntAct/BioGRID) [PMID 26496610]; JMJD6 (IntAct/BioGRID) [PMID 28514442, 33961781]; JUNB (IntAct/BioGRID) [PMID 30021884]; KBTBD7 (IntAct/BioGRID) [PMID 20562859]; KIF2C (BioGRID) [PMID 33961781]; KIFAP3 (IntAct/BioGRID) [PMID 26496610]; LINC02910 (BioGRID) [PMID 33961781]; LLGL2 (IntAct/BioGRID) [PMID 26496610]; LRRK2 (IntAct) [PMID 31046837]; LUC7L (BioGRID) [PMID 26186194]; LYPD3 (BioGRID) [PMID 26186194]; MAPK3 (IntAct/BioGRID) [PMID 26496610]; MKNK2 (IntAct/BioGRID) [PMID 26496610]; MRPL42 (BioGRID) [PMID 33961781]; MYC (BioGRID) [PMID 36424410]; NAA40 (BioGRID) [PMID 33916271]; NCBP3 (IntAct) [PMID 32960270]; NCK2 (IntAct/BioGRID) [PMID 25416956].
RBM26 interacts with NEUROG3 (BioGRID) [PMID 33961781]; NTRK1 (BioGRID) [PMID 25921289]; NUP43 (BioGRID) [PMID 26912792]; NUP50 (BioGRID) [PMID 34079125]; NXF1 (BioGRID) [PMID 29395067]; OST4 (BioGRID) [PMID 35271311]; PAX6 (IntAct/BioGRID) [PMID 26496610]; PEA15 (BioGRID) [PMID 33961781]; PHLPP1 (BioGRID) [PMID 33397691]; PPP1CA (IntAct/BioGRID) [PMID 19389623]; PRKN (BioGRID) [PMID 35256949, 35987950]; PRM2 (BioGRID) [PMID 33961781]; PRNP (BioGRID) [PMID 36543142]; PRPF3 (BioGRID) [PMID 26344197]; PSENEN (BioGRID) [PMID 33961781]; RAB3GAP2 (BioGRID) [PMID 22939629]; RAD18 (BioGRID) [PMID 31076518]; RAF1 (BioGRID) [PMID 36244648]; RB1 (IntAct/BioGRID) [PMID 26496610]; RIOK1 (BioGRID) [PMID 21081503]; RNASEH1 (BioGRID) [PMID 33961781]; RNF26 (BioGRID) [PMID 26186194]; RPA1 (BioGRID) [PMID 24332808]; RPA2 (BioGRID) [PMID 24332808]; RPA3 (BioGRID) [PMID 24332808].
RBM26 interacts with SERBP1 (BioGRID) [PMID 33961781]; SETD1B (IntAct/BioGRID) [PMID 26496610]; SLC51A (BioGRID) [PMID 26496610]; SLX4 (BioGRID) [PMID 37071664]; SNRNP70 (BioGRID) [PMID 29802200]; SPATA24 (IntAct/BioGRID) [PMID 28514442]; SRPK2 (BioGRID) [PMID 33961781, 35271311]; SRSF8 (BioGRID) [PMID 34133714]; STX5 (IntAct/BioGRID) [PMID 26186194, 28514442]; THOC1 (BioGRID) [PMID 29395067]; TIPARP (BioGRID) [PMID 35439318]; TNFRSF13B (IntAct/BioGRID) [PMID 28514442, 33961781]; TNPO3 (BioGRID) [PMID 35271311]; TP53BP1 (IntAct) [PMID 29656893]; TRIM67 (BioGRID) [PMID 36215168]; UBE2O (BioGRID) [PMID 36273042]; USP48 (BioGRID) [PMID 36607699]; VCL (IntAct/BioGRID) [PMID 26496610]; VIRMA (BioGRID) [PMID 29507755]; VPS26A (IntAct/BioGRID) [PMID 26496610]; WDFY2 (BioGRID) [PMID 26186194]; WIF1 (BioGRID) [PMID 33961781]; XPO1 (BioGRID) [PMID 26673895]; XRCC6 (BioGRID) [PMID 30585729]; YWHAZ (IntAct/BioGRID) [PMID 26496610].
RBM26 interacts with ZRANB1 (BioGRID) [PMID 35944360].
RBM26 is in a complex with MTREX (IntAct) [PMID 14681455, 31950173, 35048984]; PABPN1 (IntAct) [PMID 14681455, 31950173, 35048984]; ZC3H3 (IntAct) [PMID 14681455, 31950173, 35048984]; ZFC3H1 (IntAct) [PMID 14681455, 31950173, 35048984].